SPATA25 (Homo sapiens): relations recorded in curated interaction databases

SPATA25 interacts with TAF1 (BioGRID) [PMID 33961781]; TAF10 (BioGRID) [PMID 33961781]; TAF11 (BioGRID) [PMID 33961781]; TAF12 (BioGRID) [PMID 33961781]; TAF13 (BioGRID) [PMID 33961781]; TAF2 (BioGRID) [PMID 33961781]; TAF3 (BioGRID) [PMID 33961781]; TAF4 (BioGRID) [PMID 33961781]; TAF4B (BioGRID) [PMID 33961781]; TAF5 (BioGRID) [PMID 33961781]; TAF6 (BioGRID) [PMID 33961781]; TAF7 (BioGRID) [PMID 33961781]; TAF8 (BioGRID) [PMID 33961781]; TAF9 (BioGRID) [PMID 33961781]; TAF9B (BioGRID) [PMID 33961781]; TBP (BioGRID) [PMID 33961781]; TLE5 (IntAct/BioGRID) [PMID 32296183].